# regulation of spore germination

Organism: Aspergillus nidulans FGSC A4
Source: Gene Ontology annotations
Aspect: biological process
Evidence codes: IMP mutant phenotype

Any process that modulates the frequency, rate or extent of spore germination.

Genes annotated directly (6):
- ANIA_00914 (type 2C protein phosphatase PTC6): acts upstream of or within, IMP PMID:25762568
- ANIA_10138 (dual specificity protein phosphatase family protein): acts upstream of or within, IMP PMID:25762568
- dspD (protein msgA): acts upstream of or within, IMP PMID:25762568
- pps1 (tyrosine/serine/threonine protein phosphatase PPS1): acts upstream of or within, IMP PMID:25762568
- ptcF (type 2C protein phosphatase PTC5): acts upstream of or within, IMP PMID:25762568
- ptpB (tyrosine protein phosphatase PTP1): acts upstream of or within, IMP PMID:25762568

Further genes annotated to more specific terms (1):
- cmkA

Identifier: GO:1904359
Parent terms: is a regulation of developmental process; is a regulation of cellular process
Regulates: regulates spore germination
Child terms with annotated genes: positive regulation of spore germination (1)
